Organism: Homo sapiens
Source: miEAA, miRWalk Organs mature

microRNAs (36):
- hsa-miR-10a-5p
- hsa-miR-10b-5p
- hsa-miR-122-5p
- hsa-miR-126-3p
- hsa-miR-130a-3p
- hsa-miR-146a-5p
- hsa-miR-155-5p
- hsa-miR-16-5p
- hsa-miR-17-5p
- hsa-miR-181a-5p
- hsa-miR-18a-5p
- hsa-miR-195-5p
- hsa-miR-199a-3p
- hsa-miR-199a-5p
- hsa-miR-19a-3p
- hsa-miR-20a-5p
- hsa-miR-21-5p
- hsa-miR-210-3p
- hsa-miR-214-3p
- hsa-miR-216a-5p
- hsa-miR-217-5p
- hsa-miR-221-3p
- hsa-miR-222-3p
- hsa-miR-23b-3p
- hsa-miR-296-5p
- hsa-miR-29b-3p
- hsa-miR-31-5p
- hsa-miR-330-3p
- hsa-miR-34a-5p
- hsa-miR-409-3p
- hsa-miR-424-5p
- hsa-miR-503-5p
- hsa-miR-519c-3p
- hsa-miR-608
- hsa-miR-92a-3p
- hsa-miR-93-5p

microRNA set: Endothelial Cells
